# PLAG1 (PLAG1 zinc finger)

Organism: Homo sapiens
Source: ChEA3 tissue library, ovary
Content: genes co-expressed with the factor in samples of this tissue

Co-expressed genes (300):
ANKRD36, TEC, OR5H2, TRBV24OR9-2, MRPS10P1, NXPE1, SLITRK6, ANKRD36C, SCN10A, ADAM30, SMG1P3, IMPG1, CLCA3P, SMG1P1, BP-21264C1.1, DACH2, C1orf94, RNF17, RP11-656G20.1, CHIA, ADAD1, DNAH6, OR2L5, OR56A5, SMG1P6,
OR4K8P, SLC10A6, RP11-439M15.1, CCDC196, OR6Y1, LIPJ, GPX5, OR2L2, OR4K15, BTG4, KIR3DL2, OR2L13, OR2M2, TRIM42, ERVV-1, SLCO6A1, ZNG1E, ZNF285CP, CTD-2132H18.5, UMOD, SEMG2, POTEB, ZNF840P, PGLYRP3, TPTE2P1,
OR2M4, DEFB108B, OR6N2, C5orf47, ENTHD1, SPDYE7P, ZNF705CP, CATSPERE, WFDC13, OR56B4, DDX4, TARDBPP2, OR7E145P, TRIM43B, OR2T27, CFAP141, CH17-262O2.2, TRIM64C, LALBA, CTD-3187F8.12, RP11-119D9.4, GJA10, PRAMEF22, CABS1, DEFB116,
TRIM51CP, DGAT2L6, GHRHR, DEFB104B, SLFN14, CR1L, SMG1P2, ZNF705EP, OR2AK2, CHEK2P2, AC125634.1, RP11-360D2.1, KIR2DP1, CXorf51B, OR2T1, CLEC12A, ZNG1B, HNRNPCL3, OR10H4, OR14I1, DEFB119, BPIFC, FRG2EP, IL36B, OR51M1,
SLC22A24, LRRC72, PRAMEF15, OR56B1, MYH13, RP11-56P9.11, PRAMEF25, RP11-216M21.8, DEFB104A, UBE2U, OR1L1, GPRC6A, OR6K2, KIR2DL2, DNASE2B, CIMIP6, GABRR3, TCP11X2, LRRC53, MROH3P, RGPD6, AC004980.8, SPATA22, AC079395.1, TMPRSS11F,
IL9, TCP11X1, SMG1P5, OR52B1P, DEFB107B, OR4H12P, PRAMEF10, OR52E2, OR10J3, ST13P12, BMS1P3, SORCS3, KIR3DP1, PRAMEF31P, BPIFB6, WDR64, OR2L3, PLPPR1, TRIM53CP, RP11-313I2.7, GUCY1B2, PTPN20CP, NF1P7, OR4N3P, OR5K3,
RP11-632K20.2, INTS4P2, UBTFL5, TCP11X3P, TRIM77BP, KRTAP21-1, TPTE2P3, TPTE, RP11-163O19.10, KIR3DL3, SPATA31A3, OR1L4, OR51G1, SULT1C3, OR10Z1, OR2T6, OR4G2P, ACCSL, OR52I2, TSBP1, KIR3DL1, SPAM1, RP11-163O19.16, CCDC175, ZC2HC1B,
OR2M3, OR6C75, RSPO2, RHAG, GOLGA8DP, SPAG17, ANKFN1, RETNLB, TRIM49C, PRAMEF6, SLC15A5, SMR3A, OR6K6, TEX11, CDH12P2, SPO11, OR2T4, GPR139, SLC26A5, OR52A5, DEFB109B, RP11-1396O13.14, UOX, UGT2B24P, ZNF705B,
OR10J2P, OR4B1, OR2T2, LCE6A, OR51K1P, AC006548.19, OR4F21, SLC25A31, OR4F4, NPIPB9, SPANXN4, TRIM49B, OR4K2, PPP1R3A, MYO1H, RFX6, NF1P2, SPATA31A1, OR1D2, OR10A5, NXF5, CTBP2P1, DEFB108E, IGKV2-26, CABP5,
OR2W1, SDR16C6P, OR4K11P, CH17-264B6.4, OR4C13, CPO, OR4C5, CCNYL3, UGT2B25P, CYLC1, UGT2B28, C2orf78, SLC6A5, TRIM51G, OR12D1, OR51F2, ANKRD31, OR6C3, IGKV5-2, RIT2, ZP2, ELAVL4, PARG, RP11-368J21.3, PRAMEF20,
ZNF733P, BPI, DEFB106B, BMS1P1, CNTNAP5, NHLH2, CSPP1, BMS1P9, HNRNPCL2, CASP1P2, SPAG11A, OR5BS1, PLCZ1, OR6C4, OR51A7, OR10J1, AC108938.3, OR7E37P, OR2H1, SPATA16, GRXCR2, ZNF72BP, KRT1, RP11-754I20.3, IFNA10,
RP13-157F18.2, IZUMO3, MYCBP2, OR2T34, WDR49, IFNA4, PRAMEF33, IL22, OR10A7, RP11-114H24.2, SEMG1, OR52J3, DEFB121, SLC9C1, WFDC6, NOX3, SPINK14, NXPE2, OCM2, NUTM1, CCDC63, AWAT1, OR2T7, RP11-527L4.9, OR1E2
